Organism: Homo sapiens
Source: ChEA3 tissue library, retina
Content: genes co-expressed with the factor in samples of this tissue

Co-expressed genes (300):
PDE7A, FAM117B, MTF2, E2F5, NAA16, CCT6A3P, NSUN6, KDM1A, ZNF789, TDG, SLF1, NVL, KLHL23, DMTF1, CBR4, TCERG1, NEK3, UHRF2, ZNF605, ZSCAN9, TRIM24, CCNT2, CCNJ, RBM8A, FUBP1,
H3-3A, EZH2, NKTR, U2SURP, PBX1, MRPS31P5, SREK1, TRIM71, ZNF140, SECISBP2, TARBP1, VASH2, FAM76B, TRIM33, BACH2, SMARCAD1, BCL11A, KCTD3, GLCCI1, ZKSCAN7, PTMA, MED28, ZFP62, SENP7, CCDC112,
PRPF3, PSPC1, RNPC3, OSGEP, DHX9, SPAST, RBM26, C2orf68, CCDC138, MLLT10, RSRC2, SUPT20H, SFPQ, ANAPC4, WDR48, HNRNPDL, IQCB1, HNRNPH1, KIAA0408, CDC7, NUP160, MAPK8, NBPF12, PBRM1, PTBP2,
SINHCAF, CEP78, ZNF84, FUT9, ZNF117, PAPOLG, DHX36, CPAP, TMEM169, SNAPC3, POLB, WDR27, CCDC14, PLEKHA1, GREB1, RIMKLB, CPSF6, USP49, ZNF3, PMS1, WDR19, SESTD1, ADGRA3, FLVCR1, LDLRAD3,
NSD3, PNISR, FNBP1L, KHDC4, PURG, DHX15, DCAF16, ACVR2B, GPHRB, CRACD, PGAP1, C2CD5, KLHL7, HDAC2, PRP4K, CNTRL, MEX3A, TIA1, SKIDA1, PGBD1, SRSF12, ZNF300, TGFBR1, PTCD3, CCT6A2P,
ARL5B, EDRF1, MASP2, SETDB1, ANKRD10, EED, BCL7A, GRIP1, C8orf44, SLC4A8, PHF14, STOX2, TFDP2, ARGLU1, RP3-403A15.5, HAUS3, HNRNPU, ZNF22, SRSF10, TRMT13, CREB1, EPC1, UBXN7, CHD1, CREBZF,
PTPRO, AADAT, MED17, TTC14, ZSCAN12, C14orf39, STAG3, CDH12P2, ZNF767P, CNOT2, NR2C2, DACH1, SKP2, CLK1, MATR3, SF3B1, SRSF3, MSANTD2, STMN1, ADGRL2, CAVIN4, IMMP1L, ZBTB39, TMEM218, HMGB1,
ZBTB26, GABPB1, HECTD2, ZNF33B, SRSF11, TSTD2, RFX3, CEP57, CNOT10, TMTC4, C9orf72, PPIEL, CCDC34, SLC16A9, PCGF3, HNRNPR, MACROH2A1, PRPF39, AGAP4, AASDHPPT, RBM5, EFCAB7, NHLRC3, ING5, DRAXIN,
TRIM45, C1orf52, MAPKAPK5, CASD1, RUFY2, TNKS, CXXC4, NR2C1, NAIP, CEP170, MARCHF6, BPHL, CNOT6, RCOR3, NRARP, NAALAD2, PCDHB15, ATF7IP, SMARCA5, NASP, PRTFDC1, NUP42, YTHDC2, RBM48, SMARCC1,
IPO9, ERV3-1, THUMPD2, MYO16, RP11-159H10.1, NCBP1, CEP41, RBBP4, POGZ, MRPS31, PRR3, TUT4, SORCS1, RBM25, ROBO2, JAKMIP2, UBR5, RP4-635E18.9, CREB3L4, PHF20L1, PPIP5K2, SLC25A36, CLEC4F, N4BP2, PCF11,
PLEKHA8, CEP97, SLCO5A1, ZNF713, NSD1, ZMYM2, RRN3P1, NWD2, ADGRB3, YAE1, SLC10A7, PIK3C2B, MTERF2, FNBP4, NREP, TMTC2, SRSF7, HNRNPA1L2, GOLGA6L9, TET3, ING3, KMT5B, LRRN3, SEC61A2, LSM8,
PUM2, ZBTB10, GCNT2, DDX46, DPY19L2P1, ZIC5, SEMA6D, ZNF852, CLK4, RNF144A, ACBD6, USPL1, ZNF662, INTS4, RP11-155G14.5, KCNMB4, RPAIN, LMNB1, TOPBP1, PLCL2, CCDC88A, PCNX4, SEMA6A, ZSWIM5, CTC-493P15.2

Transcription factor: ZNF195 (zinc finger protein 195)
